# Congenital muscular dystrophy due to LMNA mutation

Organism: Homo sapiens
Source: Orphanet rare diseases and associated genes

A rare congenital muscular dystrophy characterized by prominent axial hypotonia, predominantly proximal muscle weakness in upper limbs and distal in lower limbs, joint contractures (initially distal, later proximal), spinal rigidity, and progressive respiratory insufficiency, in the presence of moderately elevated serum creatine kinase. Cardiac arrhythmias and sudden death have also been reported.

Associated genes (1):
- LMNA (lamin A/C): disease-causing germline mutation(s), PMID:18551513

Identifier: ORPHA:157973
Parent terms: is a Congenital muscular dystrophy; is a Laminopathy with striated muscle involvement
